Disease: Autosomal recessive nail dysplasia
Species: Homo sapiens
Database: Orphanet rare diseases and associated genes
Description: A rare, isolated nail anomaly characterized by claw-shaped, thick, hyperplastic, hard and hyperpigmented nails, subungual hyperkeratosis, onycholysis and slow nail growth. Variable degree of disease severity has been reported.
Identifier: ORPHA:280654
Parent terms: is a Isolated nail anomaly

Associated genes (1):
- FZD6 (frizzled class receptor 6): disease-causing germline mutation(s), PMID:21665003
